Gene list: PMC6591244-41598 2019 45665 MOESM7 ESM.xlsx-Sheet1-Supplementary File S7 Names Of Up And Down-Regulated Genes That Are Reported As Important DEGs In Fat Deposition In Similar Studies
Species: Homo sapiens
Database: Enrichr library Rummagene signatures
Study: PMC6591244
Set type: gene sets mined from supplementary tables of open-access papers
Resource: https://rummagene.com/

Labelled up (12):
ATF3, DUOXA2, JUNB, LGALS1, MYBL2, NME9, S100A2, SERPINE1, SNCG, TIMP2, TNFRSF12A, TNNC1
